# epilepsy, familial adult myoclonic, 2

Organism: Homo sapiens
Source: GenCC gene-disease validity submissions

Genes (2):
- STARD7 (StAR related lipid transfer domain containing 7): limited (autosomal dominant, PanelApp Australia) PMID:11701600 PMID:24114805
- ADRA2B (adrenoceptor alpha 2B): limited (unknown, Labcorp Genetics (formerly Invitae)) PMID:24114805 PMID:31664034

Identifier: MONDO:0011930
